Organism: Rattus norvegicus
Source: Alliance of Genome Resources disease annotations
Evidence codes: IEA electronic annotation

Associated genes (1):
- Zbtb11 (zinc finger and BTB domain containing 11): implicated via orthology, IEA based on ZBTB11 (Hsa)

Disease: autosomal recessive intellectual developmental disorder 69
An autosomal recessive intellectual developmental disorder that has material basis in homozygous mutation in the ZBTB11 gene on chromosome 3q12.
Identifier: DOID:0081230
Synonyms: mental retardation, autosomal recessive 69; MRT69; NEDMCB; neurodevelopmental disorder with progressive movement abnormalities, cognitive decline, and brain abnormalities; ZBTB11-RELATED CONDITION
Parent terms: is a autosomal recessive intellectual developmental disorder
